RNU6ATAC (Homo sapiens): relations recorded in curated interaction databases

RNU6ATAC interacts with DDX23 (BioGRID) [PMID 11971955]; EFTUD2 (BioGRID) [PMID 11971955]; LSM2 (BioGRID) [PMID 11971955]; LSM4 (BioGRID) [PMID 11971955]; PRPF31 (BioGRID) [PMID 11971955]; PRPF4 (BioGRID) [PMID 11971955]; SART1 (BioGRID) [PMID 11971955]; SNRNP200 (BioGRID) [PMID 11971955]; SNRNP40 (BioGRID) [PMID 11971955]; SNRPF (BioGRID) [PMID 11971955]; TRIM25 (BioGRID) [PMID 29117863]; USP39 (BioGRID) [PMID 11971955]; VIRMA (BioGRID) [PMID 29507755].